GO term: actin filament debranching
Species: Homo sapiens
Database: Gene Ontology annotations
Description: An actin filament severing process that results in the removal of actin filament branches specifically at the branch points.
Identifier: GO:0071846
Parent terms: is a actin filament severing
Aspect: biological process
Evidence codes: IBA biological aspect of ancestor; IEA electronic annotation

Genes annotated directly (2):
- GMFB (glia maturation factor beta): involved in, IEA; IBA
- GMFG (glia maturation factor gamma): involved in, IEA; IBA
